Organism: Homo sapiens
Source: CellMarker 2.0
Tissue: Undefined
Condition: Intestinal Cancer

Marker genes (1):
- Doublecortin-like kinase 1: experiment (PMID 28179411)

Cell type: Cancer stem cell, Undefined, Intestinal Cancer
Papers: Pancreatic Neuroendocrine Tumors and EMT Behavior Are Driven by the CSC Marker DCLK1. Molecular cancer research : MCR 2017 (PMID 28179411)
